# ZNF771 (zinc finger protein 771)

Organism: Homo sapiens
Source: ChEA3, Enrichr query co-occurrence library
Content: the 300 genes that most often appear with the factor in gene lists submitted for enrichment analysis

Co-occurring genes (294):
ZNF48, DCTPP1, DDR2, H2AX, PDLIM7, GDF15, BHLHE40, GC, PRXL2A, ZNF768, NCOA3, FOS, CCDC85B, MRPS12, TBC1D10B, ZNF688, SRCAP, MXD3, RPS19BP1, PRR7, FBRS, AURKAIP1, DNPEP, CD2BP2, MELTF,
CAMTA1, POLR1G, MRPL4, MACROD1, HSD17B1, CEBPB, HOOK2, EFNA2, LMNA, CREB5, MYL11, PDE4A, ITGAL, ERRFI1, SPHK2, GPR137, PFKFB3, SEPHS2, BAD, EGR1, SYNGR1, ZNF689, VSIG2, CSTB, OSER1,
TNC, ESRRA, ICAM1, VCL, LFNG, PPDPF, TMEM132A, ATP5F1D, DBN1, TTYH3, SEPTIN1, KCNH4, CREM, NAGLU, RABEP2, SOCS1, PLK1, KEAP1, FOSL2, PPIF, MRPL41, ABCB1, EGR2, CBX7, ZFP36L1,
TRIB1, CCDC86, ZNF785, PHGDH, AGRN, PRR14, WDR18, SLC44A2, ICAM5, F12, RPS6KA4, ATP6V0A1, SOX4, GPX4, PSMB9, ZNF747, AGPAT2, AURKB, BACH2, ATG4D, GRK6, HMBS, B3GNT2, NOTCH1, GPSM1,
PITX1, STMN3, ARHGEF2, SMIM29, FKBP2, ITPKA, S100A10, NUDT22, STK11, NFIL3, PPP1R14B, DOCK9, NEURL1, KIF11, FANCA, SNN, GPX1, VEGFB, NR2F6, NFKBIL1, ZNF764, ADK, STAT1, EPRS1, ID3,
PHLDB1, CPEB4, CCL2, PLCB3, PPP1R15A, JUN, DNAJC4, PPP1R12C, RAVER1, EGFL7, TNFRSF14, SMAD7, IL15RA, JUND, SLC1A5, MIDN, HHEX, EEF1A2, TMEM9, DNAJB4, CLN3, IRF8, SMAD3, BCL9L, TUBG1,
FADS1, ZMIZ1, TMEM250, AP2S1, CAVIN1, TSPAN14, TMEM109, PRKCD, CDKN2D, PFKL, ATF4, SLC7A6, JUNB, SNAPC4, PDGFB, HIF3A, PLAU, PRPF19, ZNF668, STAT3, ATXN2L, ARHGAP45, PKN1, FTH1, POLR1B,
GRWD1, RPL18, LMTK3, DNMT1, SLC37A4, KSR1, FASN, GOLT1A, STIP1, NPPC, NUSAP1, FUBP1, PHACTR2, IDE, PRXL2B, ITM2C, BCAT2, HSPD1, GNA12, SIX5, AHRR, ZBTB40, PEX10, ATP2A1, IRF1,
PSMB8, SPRED2, ZGPAT, SLC30A3, TSKU, ICOSLG, CLEC16A, FBXL15, RGS14, SCAND1, TRAF3, PDLIM4, SIPA1, TMEM259, ARFRP1, S100A11, CACNA1A, NUPR1, BCL7C, COX4I1, SHISA5, FOXD1, PTGER4, YDJC, BRAT1,
LRIG1, GPC1, RTEL1, LAMTOR2, SMPD3, TCF7L1, E2F3, RPL3, HSD17B14, PARK7, LIME1, PPP5C, TUFM, FZR1, RETREG3, FOSL1, FCGR2A, HELZ2, ARID3A, KCNQ2, OAZ3, HSPB1, MAZ, PPAN, MED16,
FERMT3, ATAD3A, DNLZ, ISG15, UQCR10, GRB7, JDP2, SEC14L2, PRDX5, CCDC88B, CTDSP1, TMEM160, FDX2, ACTN1, RAB24, SLC2A4RG, AP1M2, RASIP1, POLR2E, NME3, MAP4K4, HSPE1, ANKRD16, PMPCA, VDR,
LITAF, FADS2, MRPL23, NRXN2, NR5A2, EPS8L1, LRP3, COL7A1, IRF4, CFL1, HHAT, MEX3A, TNFRSF9, PXDN, CYTH2, TRMT112, BBC3, KLHDC9, PTPN1
